PNMA3 (Homo sapiens): relations recorded in curated interaction databases

PNMA3 interacts with APTX (IntAct/BioGRID) [PMID 32296183]; C19orf25 (IntAct/BioGRID) [PMID 32296183]; CCDC187 (BioGRID) [PMID 32296183]; CNNM3 (IntAct/BioGRID) [PMID 32296183]; KIF11 (IntAct/BioGRID) [PMID 26496610]; LNX1 (IntAct/BioGRID) [PMID 32296183]; MYH9 (IntAct/BioGRID) [PMID 26496610]; NOP56 (IntAct/BioGRID) [PMID 26496610]; PARD6G (BioGRID) [PMID 14676191]; PPP1CC (IntAct/BioGRID) [PMID 26496610]; PRKN (BioGRID) [PMID 35256949]; PRPF31 (IntAct/BioGRID) [PMID 32296183]; RPH3AL (IntAct/BioGRID) [PMID 32296183]; SLC25A37 (IntAct/BioGRID) [PMID 32296183]; SMG9 (IntAct/BioGRID) [PMID 32296183]; TIGD3 (IntAct/BioGRID) [PMID 32296183]; UBQLN2 (IntAct/BioGRID) [PMID 32296183]; ZBTB47 (IntAct/BioGRID) [PMID 32296183].